Organism: Mus musculus
Source: Gene Ontology annotations
Aspect: cellular component
Evidence codes: EXP inferred from experiment; IDA direct assay; IEA electronic annotation; ISO sequence orthology; ISS sequence or structural similarity

Genes annotated directly (9):
- Akap5 (A kinase anchor protein 5): located in, ISS; IEA; ISO
- Tfrc (transferrin receptor): is active in, ISO; IEA
- Tmub1 (transmembrane and ubiquitin-like domain containing 1): is active in, ISO
- Myo5b (myosin VB): is active in, ISO
- Stx12 (syntaxin 12): is active in, ISO
- Zdhhc2 (zinc finger, DHHC domain containing 2): located in, EXP PMID:25589740; EXP PMID:28768144; IEA
- Rab11fip3 (RAB11 family interacting protein 3 (class II)): is active in, IDA (part of hippocampal formation) PMID:24576489
- Abhd17b (abhydrolase domain containing 17B): is active in, ISO; IEA
- Abhd17a (abhydrolase domain containing 17A): is active in, ISO; IEA

GO term: postsynaptic recycling endosome membrane
The lipid bilayer surrounding a postsynaptic recycling endosome.
Identifier: GO:0098944
Parent terms: is a postsynaptic endosome membrane; part of postsynaptic recycling endosome
